# frontal association cortex

Organism: Mus musculus
Source: Alliance of Genome Resources curated wild-type expression
Aspect: anatomical structure

Genes expressed here (6):
- Rbfox3 (RNA binding protein, fox-1 homolog (C. elegans) 3): (TS28, immunohistochemistry) PMID:25450958
- Gadd45a (growth arrest and DNA-damage-inducible 45 alpha): (TS28, RNA in situ) PMID:25450958; (TS27, RNA in situ) PMID:25450958
- Gadd45b (growth arrest and DNA-damage-inducible 45 beta): (TS28, RNA in situ) PMID:25450958; (TS27, RNA in situ) PMID:25450958
- Arc (activity regulated cytoskeletal-associated protein): (TS27, RNA in situ) PMID:25450958; (TS28, RNA in situ) PMID:25450958
- Slc29a4 (solute carrier family 29 (nucleoside transporters), member 4): (TS28, RNA in situ) PMID:17408864
- Gadd45g (growth arrest and DNA-damage-inducible 45 gamma): (TS28, RNA in situ) PMID:25450958; (TS27, RNA in situ) PMID:25450958

Identifier: EMAPA:35356
Parent terms: part of frontal cortex
